Organism: Homo sapiens
Source: Harmonizome dataset GO Biological Process Annotations 2015
Set type: biological process

Genes (25):
ACE ACE2 AGT AGTR1 AGTR2 AVPR1A AVPR1B AVPR2 CORIN CYBA CYP11B2 DRD3 DRD5 ECE1 EDN1 EDN2 EDN3 ENPEP HSD11B2 NOS3 NOX1 OXTR RASL10B RPS6KA2 SERPINF2

Set: endocrine process
The process that involves the secretion of or response to endocrine hormones. An endocrine hormone is a hormone released into the circulatory system. (Gene Ontology, GO_0050886)
Link: http://amigo.geneontology.org/amigo/term/GO:0050886
